Organism: Homo sapiens
Source: Harmonizome dataset GeneRIF Biological Term Annotations
Set type: biological term
Association: gene-biological term associations from literature-supported statements describing functions of genes
Measurement: association by literature curation

Genes (9):
C3 CFB CFH CFHR4 CFP CRP MBL3P TRD TRG

Gene set: opsonization
The process in which a microorganism (or other particulate material) is rendered more susceptible to phagocytosis by coating with an opsonin, a blood serum protein such as a complement component or antibody. (Gene Ontology, GO_0008228)
